Organism: Homo sapiens
Source: miEAA, miRWalk GO mature

microRNAs (26):
hsa-miR-335-5p, hsa-miR-192-5p, hsa-miR-16-5p, hsa-miR-484, hsa-miR-30a-5p, hsa-miR-25-3p, hsa-miR-1-3p, hsa-miR-10a-3p, hsa-miR-215-5p, hsa-miR-183-3p, hsa-miR-130b-3p, hsa-miR-193b-3p, hsa-miR-92a-3p, hsa-miR-155-5p, hsa-miR-221-3p, hsa-miR-106b-3p, hsa-miR-197-3p, hsa-miR-128-3p, hsa-let-7b-5p, hsa-miR-15b-5p, hsa-miR-122-5p, hsa-miR-142-3p, hsa-miR-124-3p, hsa-miR-615-3p, hsa-miR-26a-5p,
hsa-miR-296-5p

microRNA set: GO0006821 chloride transport
